Phenotype: chromosome/plasmid maintenance: decreased (nocodazole)
Species: Saccharomyces cerevisiae S288C
Database: Saccharomyces Genome Database phenotype annotations
Parent terms: is a chromosome/plasmid maintenance: decreased

Genes whose perturbation gives this phenotype (3):
- CHL1 (DNA helicase): null, classical genetics, G2/M phase, precocious sister chromatid separation in ~30% of mitotic cells; rDNA morphology altered with more e PMID:31222142
- CHD1 (chromatin-remodeling ATPase CHD1): null, classical genetics, G2/M phase, precocious sister chromatid separation in ~20% of G2/M phase arrested cells; rDNA morphology altered PMID:31222142
- TOF1 (Tof1p): null, classical genetics, G2/M phase, precocious sister chromatid separation in ~13% of mitotic cells PMID:31222142
